# 19137020-SuppTable2a

Organism: Homo sapiens
Source: Harmonizome dataset GeneSigDB Published Gene Signatures
Set type: PubMedID
Association: gene-PubMedID associations by PubMedID of publication reporting gene signature
Measurement: association by data aggregation

Genes (61):
MSX1, BMP2, SOX8, ADAMTS19, JAG2, ABCG2, GAD1, RUNX1T1, ATG9A, MET, SNAI1, WIF1, STIM2, OGN, NKD2, PITX2, LEF1, TWIST2, SFRP2, SIM2, TCF4, DKK2, MEOX2, LBX1, MYF5,
LGR5, FST, ADAM19, TBX3, CASQ2, PAX3, BMP1, DKK1, RUNX1, CDH13, FGF18, PRR16, LEPR, DCN, LRP5L, TBX1, MEF2C, MYF6, TGFB2, PRRX1, MMP2, VCAN, EYA2, AXIN2, TWIST1,
BCL9L, MYOD1, MYOG, SFRP4, FGF9, BMP3, NKD1, MECOM, CDH15, ADAM12, RARG

Study: PMID:19137020
Link: http://genesigdb.org/genesigdb/signaturedetail.jsp?signatureId=19137020-SuppTable2a
